THAP3 (THAP domain containing 3)
Homo sapiens, ChEA3 tissue library, hematopoietic

Content: genes co-expressed with the factor in samples of this tissue

Co-expressed genes (300):
RP11-491H9.3, AP000949.1, RP11-376N17.4, RPS2P41, RP4-581F12.1, RP11-815J4.6, DDX55P1, RP11-131K17.1, TGFB3, RP11-1305N21.3, SPEF1, RP11-848G14.2, USP9YP20, SYF2P2, SUSD4, ANKRD31, MTCO1P3, RP11-458I7.1, MAT1A, RP11-781M16.1, IGBP1P5, AL135791.1, POLR2MP1, HNRNPA1L2, BANF1P2,
JKAMPP1, PAOX, SUMO2P10, GSAP, SUMO2P1, IGHV7-81, RP11-96J19.1, EDC3, TBCE, H2AZP3, SSR1P2, KRT18P65, OR4K12P, RP11-95J11.1, CHCHD3P3, AL031601.4, BTF3P2, AP000648.6, CNNM3, TRAJ45, AC073464.7, IGLV3-2, TRAJ47, TRAJ46, VKORC1,
RP3-341D10.1, MTCO3P27, RARRES2, RP11-303G3.6, AP000580.1, NF1P9, RP11-250H24.6, ARL2BPP7, VDR, SLC66A1, C6orf120, CISD1, IFTAP, TBPL1, HNRNPA1P18, SEPTIN10P1, AC079776.4, RP11-550I15.1, ZNF322, ATP5PBP2, SLF2, UPF3B, MTNAP1, SPRED2, RP11-216N21.1,
TYW2, RP11-178L8.4, KCNH8, GPN3, AGER, ZNF433, SUDS3, GS1-111G14.1, RP11-216L13.16, AL138706.1, RP11-270C12.3, MRPL37P1, ACTN4P1, UBTD2, PGAP2, FOXC2, ACTG1P16, ZKSCAN1, OR1N2, GLUD2, CTD-2554C21.1, SPATS2, POLR1H, LSM12P1, OR1J4,
FXR1, C19orf53, RP3-477M7.6, BATF, MRPL2, SPOCK3, RP11-83M16.1, EPS8L2, TTPAL, NUP35, RP11-404E12.1, ASNSP4, NUDT1, ZNF593, FLYWCH1, EEF1B2P4, DDX24, NRM, RP5-1189B24.1, SPACA7, RP11-420J11.1, HDAC3, HNRNPA3P14, RRAGC, RP11-165H4.2,
E2F7, GAS2L2, PEX12, MIR1915HG, RP11-449H3.2, ANKRD20A2P, LARP4, C1orf216, GGCT, ROMO1, RAB3GAP1, AC068657.2, ERCC8, F8A3, RP11-638L3.4, TOM1L1, RP11-263C16.2, PCMTD1P7, PPCS, ATG4C, TMEM17, ROBO3, RP11-333A23.2, TMSB10P2, CYP4F25P,
ATP5MG, RP1-152L7.8, RP11-377D9.1, RPS2P55, RP13-313G19.2, RP1-99E18.2, RP11-598O12.1, RPS19, VAMP4, GAPDHP62, SPHAR, PEX16, LSM7, RPL7AP12, RPS4XP15, PTCD1, TMEM59, KRTCAP2, COXFA4, ZCCHC17, ALKBH4, ETFB, MRPL14, JMJD7, GNG10,
ZC3H6, RPSAP17, RP11-6J24.3, ATP5MC1P5, RPL39P40, FUCA2, RP11-14I17.1, BOLA2, ZNF311, PCDHGB8P, DDX19B, HYLS1, NDUFB6, TP53TG3C, MCCC2, AP4M1, SCAMP3, PGAM1P7, PSMA4, RTL8B, DHRS4, KBTBD11-OT1, CHD7, FAM241B, VBP1,
PHF12, AUP1, RP11-351I24.3, RP11-393I2.2, RP11-416A17.1, RP11-350D23.4, TAS2R13, RPL21P107, PSMA7, POLR2L, PUM1, GCNT2, OR8D1, UQCR11, ARL2BPP3, MGME1, TMEM203, AC136612.1, LY6H, CAMLG, RP11-771F20.1, BUD31, COX7A2L, BCAP31, SIRT2,
RPL36AP21, KCNH7, RP1-102E24.1, PRKAG2, FRG1EP, TNFSF4, ANAPC10, RP1-303A1.1, RP11-278J20.2, RP11-553N16.1, MDH2, RPSAP73, MRPS28, RP11-32P22.1, OR6B3, TPRKBP1, RLIG1, H1-12P, RP11-204M4.1, PIGS, UBTFL11, NELFE, SUB1P4, WARS2, RPS6P8,
RPL14P1, AC008280.3, IFI27L2, RAB7B, UBL5, RPL21P131, MOCS2, EEF1A1P20, C14orf39, COX7A2, TRBV7-4, SPATA21, KDM4E, SMPD1, CSNK2B, RP13-512J5.1, CRYGD, KLHL28, RPL3P13, RP11-424E7.3, ALG13, ZNF841, TPTE2P1, RPSAP11, CFAP20,
DNAJC8P1, RP11-89K11.1, RP11-616M17.1, UBE2V2, BEND5, PPP2R1A, PSMB3, FKBP4P6, RPS3AP32, ATP5PBP3, BHMT, RPS14, LAMTOR2, ECH1, FUOM, SLC39A1, NDUFB1, IL4, KLHL42, LIMS1, FUCA1, AC003080.4, ATP5MC2, RP11-903H12.5, RP11-603J24.7
